GO term: collateral sprouting in absence of injury
Species: Homo sapiens
Database: Gene Ontology annotations
Description: The process in which outgrowths develop from the axons of intact undamaged neurons.
Identifier: GO:0048669
Parent terms: is a collateral sprouting
Aspect: biological process
Evidence codes: IEA electronic annotation; ISS sequence or structural similarity

Genes annotated directly (2):
- COBL (cordon-bleu WH2 repeat protein): involved in, ISS; IEA
- APP (amyloid beta precursor protein): involved in, ISS
